cytoskeleton organization
Canis lupus familiaris, Gene Ontology annotations

A process that is carried out at the cellular level which results in the assembly, arrangement of constituent parts, or disassembly of cytoskeletal structures.

Identifier: GO:0007010
Synonyms: cytoskeleton organisation
Parent terms: is a organelle organization
Child terms with annotated genes: microtubule cytoskeleton organization (463); actin cytoskeleton organization (415); cortical cytoskeleton organization (46); establishment or maintenance of cytoskeleton polarity (6); septin cytoskeleton organization (4); intermediate filament cytoskeleton organization (72); presynaptic cytoskeleton organization (2); postsynaptic cytoskeleton organization (12)
Aspect: biological process
Further genes annotated only to more specific terms: 901
Evidence codes: IBA biological aspect of ancestor; IEA electronic annotation; ISS sequence or structural similarity

Genes annotated directly (4):
- CCL3 (chemokine (C-C motif) ligand 3): involved in, ISS
- RANBP9 (RAN binding protein 9): involved in, IBA
- RANBP10 (RAN binding protein 10): involved in, IBA
- LOC100684236 (SH3 domain-binding glutamic acid-rich-like protein 3): involved in, IBA

Genes annotated directly: involved in, IBA; IEA (13):
ARHGAP10, FGD1, FGD2, FGD3, FGD4, MAST1, MAST2, MAST3, MAST4, PACSIN2, SH3BGRL3, STRIP1, STRIP2

Genes annotated directly: involved in, IEA (72):
- A0A8I3MSR4
- A0A8I3N396
- A0A8I3NWF1
- A0A8I3P0E9
- A0A8I3PK73
- A0A8I3RPA5
- A0A8I3RQ17
- ABLIM1 (actin binding LIM protein 1)
- ABLIM3 (actin binding LIM protein family member 3)
- ACTA2 (actin alpha 2, smooth muscle)
- ACTB (actin beta)
- ACTG2 (actin gamma 2, smooth muscle)
- ACTL11 (actin like 11)
- ACTL9 (actin like 9)
- ACTR10 (actin related protein 10)
- ACTRT2 (actin related protein T2)
- ACTRT3 (actin related protein T3)
- ADD1 (adducin 1)
- AGRN (agrin)
- AJUBA (ajuba LIM protein)
- ANK3 (ankyrin 3)
- ARC (activity regulated cytoskeleton associated protein)
- AVIL (advillin)
- BFSP1 (beaded filament structural protein 1)
- BRWD1 (bromodomain and WD repeat domain containing 1)
- BRWD3 (bromodomain and WD repeat domain containing 3)
- CAP1 (cyclase associated actin cytoskeleton regulatory protein 1)
- CAP2 (cyclase associated actin cytoskeleton regulatory protein 2)
- CCL13 (chemokine (C-C motif) ligand 13)
- CDC42BPA (CDC42 binding protein kinase alpha)
- CFAP410 (cilia and flagella associated protein 410)
- CYLC1 (cylicin 1)
- CYLC2 (cylicin 2)
- DIAPH1 (diaphanous related formin 1)
- DIAPH3 (diaphanous related formin 3)
- DMTN (dematin actin binding protein)
- DPYSL2 (dihydropyrimidinase like 2)
- FMNL1 (formin like 1)
- FMNL2 (formin like 2)
- FMNL3 (formin like 3)
- GAN (gigaxonin)
- KRT25 (keratin 25)
- LIMD1 (LIM domain containing 1)
- LMNB1 (lamin B1)
- LMNB2 (lamin B2)
- LOC478702 (tubulin beta-2B chain)
- MICAL3 (microtubule associated monooxygenase, calponin and LIM domain containing 3)
- MYH9 (myosin heavy chain 9)
- PACSIN1 (protein kinase C and casein kinase substrate in neurons 1)
- PACSIN3 (protein kinase C and casein kinase substrate in neurons 3)
- PAK5 (p21 (RAC1) activated kinase 5)
- PHIP (pleckstrin homology domain interacting protein)
- PRICKLE1 (prickle planar cell polarity protein 1)
- SEPTIN7 (septin 7)
- SNUPN (snurportin 1)
- SPTBN1 (spectrin beta, non-erythrocytic 1)
- SPTBN2 (spectrin beta, non-erythrocytic 2)
- SVIL (supervillin)
- SYNE3 (spectrin repeat containing nuclear envelope family member 3)
- TBCE (tubulin folding cofactor E)
- TEDC2 (tubulin epsilon and delta complex 2)
- TNFAIP3 (TNF alpha induced protein 3)
- TUBA1C (tubulin alpha 1c)
- TUBAL3 (tubulin alpha like 3)
- TUBB (tubulin beta class I)
- TUBB4B (tubulin beta 4B class IVb)
- TUBD1 (tubulin delta 1)
- TUBE1 (tubulin epsilon 1)
- VIL1 (villin 1)
- VILL (villin like)
- WTIP (WT1 interacting protein)
- ZRANB1 (zinc finger RANBP2-type containing 1)
